# cleavage in ITS2 between 5.8S rRNA and LSU-rRNA of tricistronic rRNA transcript (SSU-rRNA, 5.8S rRNA, LSU-rRNA)

Organism: Sus scrofa
Source: Gene Ontology annotations
Aspect: biological process
Evidence codes: IBA biological aspect of ancestor; IEA electronic annotation

Endonucleolytic cleavage within ITS2 between the 5.8S rRNA and the LSU-rRNA of an rRNA molecule originally produced as a tricistronic rRNA transcript that contained the Small SubUnit (SSU) rRNA, the 5.8S rRNA, and the Large SubUnit (LSU) rRNA, in that order, from 5' to 3' along the primary transcript.

Genes annotated directly (4):
- A0A286ZYG1: involved in, IBA
- A0A287B0X4: involved in, IBA
- BOP1 (BOP1 ribosomal biogenesis factor): involved in, IEA
- NOL9 (nucleolar protein 9): involved in, IBA

Identifier: GO:0000448
Synonyms: cleavage in ITS2 of tricistronic rRNA transcript to separate 5.8S and LSU rRNAs (SSU-rRNA, 5.8S rRNA, LSU-rRNA)
Parent terms: is a endonucleolytic cleavage of tricistronic rRNA transcript (SSU-rRNA, 5.8S rRNA, LSU-rRNA); part of maturation of LSU-rRNA from tricistronic rRNA transcript (SSU-rRNA, 5.8S rRNA, LSU-rRNA); part of maturation of 5.8S rRNA from tricistronic rRNA transcript (SSU-rRNA, 5.8S rRNA, LSU-rRNA)
